# FNTA

Organism: Homo sapiens
Source: miEAA, NPInter precursor

microRNAs (6):
hsa-mir-137, hsa-mir-222, hsa-mir-29c, hsa-mir-320a, hsa-mir-451a, hsa-mir-98
